Organism: Homo sapiens
Source: Harmonizome dataset DisGeNET Gene-Disease Associations
Set type: disease
Association: gene-disease associations curated from genetic association studies
Measurement: genetic association by data aggregation from genome-wide association and other genetic association studies

Genes (14):
- ABCB6 (ATP binding cassette subfamily B member 6 (LAN blood group))
- AQP4 (aquaporin 4)
- C4BPA (complement component 4 binding protein alpha)
- CARD14 (caspase recruitment domain family member 14)
- CBLL2 (Cbl proto-oncogene like 2)
- GH1 (growth hormone 1)
- GPI (glucose-6-phosphate isomerase)
- GSS (glutathione synthetase)
- MGRN1 (mahogunin ring finger 1)
- MUL1 (mitochondrial E3 ubiquitin protein ligase 1)
- PRDX2 (peroxiredoxin 2)
- PRKN (parkin RBR E3 ubiquitin protein ligase)
- PRNP (prion protein (Kanno blood group))
- SOD2 (superoxide dismutase 2)

Set: Spongiform Encephalopathy
Link: https://www.disgenet.org/browser/0/1/0/C4281802
